Organism: Mus musculus
Source: Mouse Genome Informatics, Mammalian Phenotype annotations of single-gene genotypes

Genes whose perturbation gives this phenotype (12):
- Clcnkb (chloride channel, voltage-sensitive Kb): Clcnkb<tm1.1Doel>/Clcnkb<tm1.1Doel> PMID:27335120
- Wnk4 (WNK lysine deficient protein kinase 4): Wnk4<tm1Pfi>/Wnk4<tm1Pfi> PMID:22550170
- Hnf4a (hepatic nuclear factor 4, alpha): Hnf4a<tm2.1Mwei>/Hnf4a<tm2.1Mwei> PMID:16498401
- Atp6v0a4 (ATPase, H+ transporting, lysosomal V0 subunit A4): Atp6v0a4<tm1.1Fekf>/Atp6v0a4<tm1.1Fekf> PMID:22872862
- Bsnd (barttin CLCNK type accessory beta subunit): Bsnd<tm1Suc>/Bsnd<tm1Suc> PMID:21593186; Bsnd<tm1.1Suc>/Bsnd<tm1.1Suc> PMID:21593186
- Slc12a3 (solute carrier family 12, member 3): Slc12a3<em3Gpt>/Slc12a3<em3Gpt> PMID:36370249; Slc12a3<em4Gpt>/Slc12a3<em4Gpt> PMID:36370249; Slc12a3<em3Gpt>/Slc12a3<em4Gpt> PMID:36370249
- Kcne1 (potassium voltage-gated channel, Isk-related subfamily, member 1): Kcne1<tm1Sfh>/Kcne1<tm1Sfh> PMID:11438691
- Cyp11b2 (cytochrome P450, family 11, subfamily b, polypeptide 2): Cyp11b2<tm2Hsk>/Cyp11b2<tm2Hsk> PMID:18039983
- Cyp11b1 (cytochrome P450, family 11, subfamily b, polypeptide 1): Cyp11b1<tm1Chjk>/Cyp11b1<tm1Chjk> PMID:19029289
- Ca2 (carbonic anhydrase 2): Car2<tm1(KOMP)Vlcg>/Car2<tm1(KOMP)Vlcg> PMID:25143453
- Scnn1b (sodium channel, nonvoltage-gated 1 beta): Scnn1b<tm1.1Ipt>/Scnn1b<tm1.1Ipt> PMID:10589691; Scnn1b<tm1.1Ipt>/Scnn1b<+> PMID:10589691
- Stk39 (serine/threonine kinase 39): Stk39<tm1.1Arte>/Stk39<tm1.1Arte> PMID:20091762; Stk39<tm1Pawe>/Stk39<tm1Pawe> PMID:28442491

Phenotype: hypokalemia
excessively low concentrations of potassium in the circulating blood; may be chronic or due to gastrointestinal and kidney depletion due to infection
Identifier: MP:0004119
Synonyms: hypokalaemia; hypopotassaemia; hypopotassemia
Parent terms: is a decreased circulating potassium level
